# xylosylprotein 4-beta-galactosyltransferase activity

Organism: Canis lupus familiaris
Source: Gene Ontology annotations
Aspect: molecular function
Evidence codes: IBA biological aspect of ancestor; IEA electronic annotation

Catalysis of the reaction: UDP-galactose + O-beta-D-xylosylprotein = UDP + 4-beta-D-galactosyl-O-beta-D-xylosylprotein.

Genes annotated directly (1):
- B4GALT7 (beta-1,4-galactosyltransferase 7): enables, IEA; IBA

Identifier: GO:0046525
Synonyms: UDP-galactose:xylose galactosyltransferase activity
Parent terms: is a UDP-galactosyltransferase activity; is a catalytic activity, acting on a glycoprotein
